Organism: Sus scrofa
Source: Gene Ontology annotations
Aspect: biological process
Evidence codes: IEA electronic annotation

Genes annotated directly (1):
- ANGPT2 (angiopoietin 2): involved in, IEA

GO term: negative regulation of positive chemotaxis
Any process that stops, prevents, or reduces the frequency, rate or extent of the directed movement of a motile cell or organism towards a higher concentration in a concentration gradient of a specific chemical.
Identifier: GO:0050928
Synonyms: down regulation of positive chemotaxis; down-regulation of positive chemotaxis; downregulation of positive chemotaxis
Parent terms: is a negative regulation of chemotaxis; is a regulation of positive chemotaxis
Regulates: negatively regulates positive chemotaxis
